Organism: Homo sapiens
Source: Enrichr library Rare Diseases AutoRIF ARCHS4 Predictions
Set type: genes associated with a disease
Resource: https://amp.pharm.mssm.edu/geneshot/

Genes (200):
ABCA7, ACSL1, ADAM8, ADCY7, ADGRE2, ADGRE5, AKNA, ALOX5, AMPD3, AOAH, AP5B1, APBB1IP, APOBR, ARAP1, ARHGAP27, ARHGAP30, ARHGAP4, ARHGAP45, ARHGEF1, ARHGEF2, ARRB2, ATP2A3, BCL3, BTK, C5AR1,
CCR1, CD4, CD53, CFP, CHST11, CORO1A, CSF2RB, CSK, CTDSP1, CTSS, CYBA, CYTH1, CYTH4, DENND4B, DNM2, DOCK2, DOCK8, DOK3, EFHD2, EHBP1L1, EHD1, ELF4, ELL, EMILIN2, EML3,
FBRS, FCGRT, FERMT3, FGR, FMNL1, FOSL2, GAK, GBP2, GMIP, GNAI2, GPSM3, GRAMD1A, GRK2, GRK6, GRN, HCK, HCLS1, HLA-A, HLA-B, HLA-E, IKZF1, IL10RA, IL17RA, IL4R, IL6R,
INPP5D, IRAK3, IRF1, IRF5, ISY1-RAB43, ITGAM, ITGAX, KDM2A, KHNYN, KLF13, LAPTM5, LCP1, LCP2, LGALS9, LILRB2, LILRB3, LITAF, LRCH4, LSP1, LYN, MAN2B1, MAP3K3, MAPKAPK2, MCL1, MGAT1,
MPEG1, MSN, MX2, MYD88, MYO1F, MYO1G, MYO9B, NADK, NBEAL2, NCF1, NCF1B, NCF2, NCF4, NCKAP1L, NFKB1, NFKB2, NINJ1, NLRC5, NOD2, NRROS, OGFR, OSCAR, PARP10, PARVG, PBX2,
PIK3AP1, PIK3CD, PIK3R5, PILRA, PLCB2, PLEK, PLEKHO1, PLEKHO2, PPM1M, PPP1R18, PPP6R1, PRKCD, PRMT2IP, PTK2B, PTPN6, RAB35, RAPGEF1, RASGRP2, RASSF5, RELB, RELT, RHOG, RIN3, RNF19B, RP11-488L18.4,
RPS6KA1, SBNO2, SH3BP1, SHKBP1, SIGLEC9, SIPA1, SLC15A3, SMAP2, SPI1, STAT5A, STAT5B, STAT6, STK40, STX11, STXBP2, SUN2, SYK, TAP1, TBC1D2B, TBXAS1, TCIRG1, TEP1, TGFB1, THEMIS2, TICAM1,
TLN1, TLR2, TLR4, TLR8, TMEM127, TNFAIP2, TNFRSF14, TNFRSF1B, TNIP1, TRAF1, TRAPPC10, TRIM25, TYK2, TYMP, UBA7, UNC13D, UNC93B1, VASP, VAV1, VSIR, WAS, WDR81, WIPF1, ZC3H12A, ZNF710

Gene set: Acute myeloblastic leukemia type 1
